Organism: Homo sapiens
Source: Enrichr library Virus-Host PPI P-HIPSTer 2020
Set type: human proteins that interact, or are predicted to interact, with a virus or viral protein
Resource: http://phipster.org/

Genes (52):
- APP (amyloid beta precursor protein)
- ARHGEF11 (Rho guanine nucleotide exchange factor 11)
- ARHGEF4 (Rho guanine nucleotide exchange factor 4)
- ARRB2 (arrestin beta 2)
- ATXN3 (ataxin 3)
- B2M (beta-2-microglobulin)
- BAG3 (BAG cochaperone 3)
- BRCA1 (BRCA1 DNA repair associated)
- CD8A (CD8 subunit alpha)
- CDK1 (cyclin dependent kinase 1)
- CDK4 (cyclin dependent kinase 4)
- CSNK2A1 (casein kinase 2 alpha 1)
- DIAPH1 (diaphanous related formin 1)
- DUT (deoxyuridine triphosphatase)
- EGFR (epidermal growth factor receptor)
- ELAVL1 (ELAV like RNA binding protein 1)
- EP300 (EP300 lysine acetyltransferase)
- EPS15 (epidermal growth factor receptor pathway substrate 15)
- ERVK-9 (endogenous retrovirus group K member 9)
- FASLG (Fas ligand)
- FMNL1 (formin like 1)
- FN1 (fibronectin 1)
- GRB2 (growth factor receptor bound protein 2)
- GRK2 (G protein-coupled receptor kinase 2)
- HGS (hepatocyte growth factor-regulated tyrosine kinase substrate)
- HLA-DMA (major histocompatibility complex, class II, DM alpha)
- HLA-DRA (major histocompatibility complex, class II, DR alpha)
- ITGA4 (integrin subunit alpha 4)
- LILRB1 (leukocyte immunoglobulin like receptor B1)
- LILRB2 (leukocyte immunoglobulin like receptor B2)
- MAP3K1 (mitogen-activated protein kinase kinase kinase 1)
- MEX3C (mex-3 RNA binding family member C)
- MYH9 (myosin heavy chain 9)
- NPM1 (nucleophosmin 1)
- PDE4D (phosphodiesterase 4D)
- PFAS (phosphoribosylformylglycinamidine synthase)
- PHKG2 (phosphorylase kinase catalytic subunit gamma 2)
- PRKAA1 (protein kinase AMP-activated catalytic subunit alpha 1)
- PSMD4 (proteasome 26S subunit ubiquitin receptor, non-ATPase 4)
- SQSTM1 (sequestosome 1)
- SRC (SRC proto-oncogene, non-receptor tyrosine kinase)
- SRPK2 (SRSF protein kinase 2)
- STAT1 (signal transducer and activator of transcription 1)
- STAT3 (signal transducer and activator of transcription 3)
- STK25 (serine/threonine kinase 25)
- SUMO1 (small ubiquitin like modifier 1)
- SUMO2 (small ubiquitin like modifier 2)
- TP53 (tumor protein p53)
- TRIM28 (tripartite motif containing 28)
- TTN (titin)
- UIMC1 (ubiquitin interaction motif containing 1)
- VCAM1 (vascular cell adhesion molecule 1)

Gene set: Human betaherpesvirus 6 U45 (gene: U45)
